GO Biological Process Annotations 2025
Organism: Homo sapiens
Source: Harmonizome
curated annotations of genes with biological processes

CHRD, GLI2, IFT122, RELN (spinal cord patterning; The regionalization process that regulates the coordinated growth and establishes the non-random spatial arrangement of the spinal cord. (Gene Ontology, GO_0021511))
KDM3A (formaldehyde biosynthetic process; The chemical reactions and pathways resulting in the formation of formaldehyde (methanal, H2C=O), the simplest aldehyde. (Gene Ontology, GO_0046293))
FGF1, PKD1, PRKD2 (mesonephric epithelium development; The process whose specific outcome is the progression of an epithelium in the mesonephros over time, from its formation to the mature structure. An epithelium is a tissue that covers the internal or external surfaces of an anatomical structure. (Gene Ontology, GO_0072163))
SIRT5 (protein desuccinylation; The removal of a succinyl group (CO-CH2-CH2-CO) from a residue in a peptide or protein. (Gene Ontology, GO_0036048))
CXXC1, CYP19A1 (regulation of estradiol secretion)
LSM14B, NR5A2, TPRX1, TPRX2 (maternal-to-zygotic transition of gene expression)
AMELX, ASPN, BCOR, MMP25, TFAP2A, WNT6 (regulation of tooth mineralization; Any process that modulates the frequency, rate or extent of tooth mineralization, the deposition of calcium salts in tooth structures. (Gene Ontology, GO_0070170))
AKR1B1 (hyperosmotic salinity response; Any process that results in a change in state or activity of a cell or an organism (in terms of movement, secretion, enzyme production, gene expression, etc.) as a result of detection of, or exposure to, an increase in the concentration of salt (particularly but not exclusively sodium and chloride ions) in the environment. (Gene Ontology, GO_0042538))
CYP26A1, CYP26B1, CYP26C1, CYP2W1 (diterpenoid catabolic process; The chemical reactions and pathways resulting in the breakdown of diterpenoid compounds, terpenoids with four isoprene units. (Gene Ontology, GO_0016103))
NRP1, VEGFA (motor neuron migration; The orderly movement of a motor neuron from one site to another. A motor neuron is an efferent neuron that passes from the central nervous system or a ganglion toward or to a muscle and conducts an impulse that causes movement. (Gene Ontology, GO_0097475))
APCS, CST3, PTX3 (negative regulation of glycoprotein metabolic process; Any process that stops, prevents or reduces the frequency, rate or extent of glycoprotein metabolic process. (Gene Ontology, GO_1903019))
GLMN (melanocyte apoptotic process; Any apoptotic process in a melanocyte, the main structural component of the epidermis. (Gene Ontology, GO_1902362))
DEPTOR, GSK3B, RPS6KB1 (negative regulation of TORC2 signaling)
NPR2, RAI1 (spermine biosynthetic process; The chemical reactions and pathways resulting in the formation of spermine, a polybasic amine found in human sperm, in ribosomes and in some viruses and involved in nucleic acid packaging. (Gene Ontology, GO_0006597))
ANGPTL7 (negative regulation of vasculature development; Any process that stops, prevents or reduces the frequency, rate or extent of vasculature development. (Gene Ontology, GO_1901343))
NTF4 (sensory organ boundary specification; The process in which boundaries between a sensory organ and the surrounding tissue are established and maintained. (Gene Ontology, GO_0008052))
MICAL1, MICAL2 (sulfur oxidation; The chemical reactions and pathways resulting the addition of oxygen to elemental sulfur. (Gene Ontology, GO_0019417))
ENPP3, LYN (negative regulation of mast cell proliferation; Any process that stops, prevents or reduces the rate or extent of mast cell proliferation. (Gene Ontology, GO_0070667))
AGA, MAN2B1, OGA (protein deglycosylation; The removal of sugar residues from a glycosylated protein. (Gene Ontology, GO_0006517))
SLC25A10, SQOR, TSTD1 (sulfide oxidation; The chemical reactions and pathways resulting in the conversion of sulfide to elemental sulfur in a higher oxidation state, or to sulfite or sulfate. (Gene Ontology, GO_0019418))
MCEE (L-methylmalonyl-CoA metabolic process; The chemical reactions and pathways involving L-methylmalonyl-CoA, the L-enantiomer of 2-carboxypropanoyl-CoA. S-methylmalonyl-CoA is an intermediate in the beta oxidation of odd-numbered fatty acids in animals. (Gene Ontology, GO_0046491))
DNPH1 (nucleoside monophosphate catabolic process; The chemical reactions and pathways resulting in the breakdown of a nucleoside monophosphate, a compound consisting of a nucleobase linked to a deoxyribose or ribose sugar esterified with phosphate on the sugar. (Gene Ontology, GO_0009125))
NUDT14, NUDT5, UBL4A (ribose phosphate metabolic process; The chemical reactions and pathways involving ribose phosphate, any phosphorylated ribose sugar. (Gene Ontology, GO_0019693))
BMP2, LHX1, SIX3, WNT2B, WNT7B (forebrain regionalization; The regionalization process resulting in the creation of areas within the forebrain that will direct the behavior of cell migration in differentiation as the forebrain develops. (Gene Ontology, GO_0021871))
NUDT19, NUDT7, NUDT8 (butyryl-CoA catabolic process)
ACTN3, MLDHR, MLXIPL, PPIF (negative regulation of oxidative phosphorylation; Any process that decreases the frequency, rate or extent of the chemical reactions and pathways resulting in the phosphorylation of ADP to ATP that accompanies the oxidation of a metabolite through the operation of the respiratory chain. Oxidation of compounds establishes a proton gradient across the membrane, providing the energy for ATP synthesis. (Gene Ontology, GO_0090324))
CTNNB1 (mesenchymal stem cell differentiation)
UPB1 (pyrimidine nucleoside catabolic process; The chemical reactions and pathways resulting in the breakdown of one of a family of organic molecules consisting of a pyrimidine base covalently bonded to a sugar ribose (a ribonucleoside) or deoxyribose (a deoxyribonucleoside). (Gene Ontology, GO_0046135))
SLC13A2, SLC13A5 (fumarate transport)
AFG3L2 (cellular response to glutathione)
